# POU4F2 (POU class 4 homeobox 2)

Organism: Homo sapiens
Source: ChEA3 tissue library, hematopoietic
Content: genes co-expressed with the factor in samples of this tissue

Co-expressed genes (300):
OR5BJ1P, RP11-356K22.1, USP9YP17, AC010086.5, RPL35AP18, UBA52P9, ZDHHC20P3, RPL6P5, RP11-432M8.3, RP11-74M13.3, RP11-163O19.1, OR5M9, AC114755.2, HSFY6P, RP11-684B20.1, USP9YP18, AGGF1P6, OR4A3P, TRAPPC2P2, AC006499.3, RP11-513O17.1, AC006989.2, KRTAP4-8, RP11-432M8.2, AC013403.13,
MCRIP2P2, AC012078.2, MGAT2P2, ZNF652P1, CTHRC1P1, RP11-342F21.1, AC064853.3, OR10G4, RP11-843B15.1, RP11-701P16.3, RP11-69I13.1, RP11-386B1.1, SUMO2P5, AC005740.4, OR5M10, RARRES2P10, RP11-413N13.1, HMGB3P23, PPP1R2P5, RBMY1A3P, CTB-88F18.4, LPCAT2BP, RP4-614C10.5, PRNT, EIF5A2,
RP11-15D14.2, OR5AK4P, GARIN6, ARHGAP42P2, RAC1P8, SLC9B1P1, MTHFD2P5, GAPDHP16, FAM47A, RP11-43A1.1, GPRASP3P1, OR2AF1P, CAPN9, ATF1P1, TMEM174, RP11-294C11.10, OR4C12, OR1Q1, TRMT112P3, KCP, THAP12P5, IQCF4P, RP5-979D14.1, RP11-432M8.16, RP11-347H15.6,
OR6C75, EIF4A1P5, CTSL3P, MTND3P4, RP11-432M8.5, KRT82, MAGEA8, OR7E24, FAABTP, OFD1P5Y, PKMP5, HAO1, FEM1AP4, PADI1, PKD1L1, MS4A12, PRAMEF22, CTD-2587H24.1, KRT18P14, CT62, CTC-422A18.2, CYP2C19, AC007204.3, FARSBP1, ST13P12,
TRIM53BP, RP11-101B14.1, MROH9, PRPS1P1, CTD-2298J14.1, ASS1P9, AL356806.3, KRT18P66, LIPJ, OR10H3, AC008759.1, LSAMP, IHH, FRG2DP, DALRD3, SETP9, SEC13P1, RP11-597K23.1, GC, RP11-813B8.1, CLN3, SCART1, PSG8, CH17-219N22.1, RPS23P9,
SLC5A4P1, MGAT2P1, AC007279.2, RP11-470B22.1, AC008427.2, GRPEL2P3, RP11-345I18.4, PPIAP16, DPF3, CACNB2, ZNF519P1, KRT18P64, RPL32P26, RAB3B, SORCS3, CLIC5, HMGB3P11, PLD1, RNF8, PHB1P7, KCTD21, DCAF8L2, SLCO1C1, RP11-304C16.2, RP11-289E15.1,
BBOX1, RP11-368M16.10, TRMT9B, ATP10B, CDCA4P4, IGHV3-33-2, AC012306.2, MAB21L4, GPR149, SRD5A2, RP11-88H1.1, C1orf185, TOPAZ1, SNAP23P1, ST13P2, AC005094.2, C22orf42, EEF1GP4, OR51S1, PATE2, CAPZA3, RP11-642D6.1, RP11-692C23.1, AF165138.7, HKDC1,
EEF1DP6, TSGA13, ATP8A2P3, KIAA1210, TNFSF13B, BPIFB4, GAPDHP25, HSP90AB6P, OR4F21, ACSM4, AC018717.2, RSPH6A, RP11-163O19.8, AC097711.1, MS4A8, SKIDA1, CTBP2P1, GLDCP1, ACTBP6, S100A7A, RP11-794C22.2, TUBG1P, RP11-174O3.3, AC144838.3, NOS1,
APLP1, AC073333.1, TNMD, ABCA9, RPL26P37, TMEM120B, AL023806.1, RP11-77G22.2, TEFM, RP11-267M23.7, CTB-167G5.6, RALGPS1, ECT2L, ATP1B1, SMIM21, RP1-27O5.3, AC108039.3, FBXO31, SAMD1, MAP3K7CL, PDE1C, CTB-79E8.3, LAT, SHLD3, GPR143,
CTD-3105H18.14, CPAMD8, TPD52L1, RP11-397J20.1, RP11-606M12.1, PLCZ1, RP11-342F17.2, UNGP1, AQP2, MEIOC, TRIM73, RP11-163O19.16, GSDMA, FAM221A, GRM5, RPS2P25, RP1, RPL10AP1, MCFD2P1, UNC80, CYB5R4, MTCO3P39, TMEM213, FCAR, PCDHA4,
BCO2, AC104651.2, AC073869.2, LINC02898, NME7, RP11-570L14.1, ARHGAP28, DSG4, AXDND1, ZNF396, CYP4X1, BCLAF1P1, RPL7AP33, IDNK, RPL12P18, CTD-2311M21.2, TFAP2D, OR4N2, SETD5, BCDIN3D, MARK2P10, RP3-399J4.2, RP11-807E13.2, COX18, HSPD1P5,
RP3-449O17.1, RRN3P1, GNL2, CH507-236L23.5, DCDC1, AKR1C5P, RP11-104D3.2, TRIM23, SEPTIN3, DSC3, KRT18P55, PTPN14, ADAT1, TRIM53AP, STK17A, PRMT8, PRAMEF19, STMP1, IFT22, SLC25A53, LRRC37BP1, TMEM171, AC079112.1, RP11-47I22.4, NFU1
